HP_AGE_INAPPROPRIATE_OPPOSITIONAL_BEHAVIOR
Homo sapiens, MSigDB 2026.2.Hs, Human Phenotype Ontology

Age-inappropriate oppositional behavior. A pervasive and characteristic pattern of arguing, defiance, and hostility toward others, particularly authority figures, that goes beyond the occasional oppositionality seen as a normal behavior in individuals at a certain age, e.g., during child and adolescent development. [PMID:27035043, PMID:29238235]

Exact source: HP:0010865

Members (6):
- LSM7 (LSM7 homolog, U6 small nuclear RNA and mRNA degradation associated)
- COQ5 (coenzyme Q5, methyltransferase)
- HIVEP2 (HIVEP zinc finger 2)
- GNS (glucosamine (N-acetyl)-6-sulfatase)
- MARK2 (microtubule affinity regulating kinase 2)
- MSL2 (MSL complex subunit 2)
